# regulation of phosphatidylinositol 3-kinase/protein kinase B signal transduction

Organism: Xenopus laevis
Source: Gene Ontology annotations
Aspect: biological process
Evidence codes: IEA electronic annotation

Any process that modulates the frequency, rate or extent of phosphatidylinositol 3-kinase/protein kinase B signal transduction.

Genes annotated directly (1):
- mtor.L (mechanistic target of rapamycin kinase L homeolog): acts upstream of or within, IEA

Further genes annotated to more specific terms (6):
flcn.S, hcst.S, extl3.S, pten.L, pik3r5.S, extl3.L

Identifier: GO:0051896
Synonyms: regulation of phosphatidylinositol 3-kinase signaling/protein kinase B signal transduction; regulation of PI3K-PKB/Akt pathway; regulation of PI3K/Akt signal transduction; regulation of PI3K/PKB signal transduction
Parent terms: is a regulation of intracellular signal transduction
Regulates: regulates phosphatidylinositol 3-kinase/protein kinase B signal transduction
Child terms with annotated genes: positive regulation of phosphatidylinositol 3-kinase/protein kinase B signal transduction (4); negative regulation of phosphatidylinositol 3-kinase/protein kinase B signal transduction (2)
